WP545 Complement Activation Classical Pathway
Homo sapiens, miEAA, miRWalk Pathways mature

microRNAs (11):
hsa-let-7a-5p, hsa-miR-10a-5p, hsa-miR-124-3p, hsa-miR-132-3p, hsa-miR-142-3p, hsa-miR-16-5p, hsa-miR-181a-5p, hsa-miR-193b-3p, hsa-miR-26b-5p, hsa-miR-335-5p, hsa-miR-98-5p
